Organism: Homo sapiens
Source: GenCC gene-disease validity submissions

Genes (1):
- EGF (epidermal growth factor): limited (autosomal dominant, Ambry Genetics); limited (autosomal recessive, ClinGen) PMID:17671655; limited (unknown, Labcorp Genetics (formerly Invitae)) PMID:131550 PMID:17671655; limited (autosomal recessive, PanelApp Australia) PMID:17671655

Disease: renal hypomagnesemia 4
Identifier: MONDO:0012717
